ARHGAP5
Homo sapiens, Harmonizome dataset Pathway Commons Protein-Protein Interactions

Rho GTPase activating protein 5. Rho GTPase activating protein 5 negatively regulates RHO GTPases, a family which may mediate cytoskeleton changes by stimulating the hydrolysis of bound GTP. Two transcript variants encoding different isoforms have been found for this gene. [provided by RefSeq, Jul 2008] (NCBI Entrez Gene Database, 394)

Link: http://www.ncbi.nlm.nih.gov/gene/394
Set type: interacting protein
Association: protein-protein associations from low-throughput or high-throughput protein-protein interaction data
Measurement: association by data aggregation

Genes (40):
ADRB2, CDC42, INSR, ITGA5, ITGB1, NPM1, PTK2B, PTK6, PTPN18, PXN, RAC1, RAC2, RAC3, RASA1, RHOA, RHOB, RHOBTB1, RHOBTB2, RHOC, RHOD, RHOF, RHOG, RHOH, RHOJ, RHOQ,
RHOT1, RHOT2, RHOU, RHOV, RND1, RND2, RND3, SMURF1, SMURF2, SRC, UBC, VAV1, VAV2, VAV3, XRCC6
